Gene set: mucosal immune response
Species: Homo sapiens
Database: Harmonizome dataset GO Biological Process Annotations 2025
Description: An immune response taking place in mucosal tissues, including those of the intestinal tract, nasal and upper respiratory tract, and genital tract. (Gene Ontology, GO_0002385)
Link: http://amigo.geneontology.org/amigo/term/GO:0002385
Set type: biological process
Association: gene-biological process associations from curated gene annotations
Measurement: association by literature curation

Genes (29):
- IFNLR1 (interferon lambda receptor 1)
- DEFA4 (defensin alpha 4)
- PIGR (polymeric immunoglobulin receptor)
- FFAR2 (free fatty acid receptor 2)
- NANOS2 (nanos C2HC-type zinc finger 2)
- DEFA6 (defensin alpha 6)
- H2BC12 (H2B clustered histone 12)
- FAU (FAU ubiquitin like and ribosomal protein S30 fusion)
- H2BC11 (H2B clustered histone 11)
- DEFB1 (defensin beta 1)
- APOA4 (apolipoprotein A4)
- OTUD7B (OTU deubiquitinase 7B)
- IFNL2 (interferon lambda 2)
- FFAR3 (free fatty acid receptor 3)
- RAB17 (RAB17, member RAS oncogene family)
- LTF (lactotransferrin)
- DEFA1 (defensin alpha 1)
- H2BC21 (H2B clustered histone 21)
- CHAMP1 (chromosome alignment maintaining phosphoprotein 1)
- BPIFB1 (BPI fold containing family B member 1)
- H2BC12L (H2B clustered histone 12 like)
- DEFA3 (defensin alpha 3)
- CLDN2 (claudin 2)
- RNASE3 (ribonuclease A family member 3)
- RPL39 (ribosomal protein L39)
- RNASE2 (ribonuclease A family member 2)
- PLA2G1B (phospholipase A2 group IB)
- H2BC4 (H2B clustered histone 4)
- DEFA5 (defensin alpha 5)
